# PF-03635659

Organism: Homo sapiens
Source: Probes & Drugs

Targets (6):
- CHRM1 (cholinergic receptor muscarinic 1): cellular pActivity 9.94
- CHRM2 (cholinergic receptor muscarinic 2): cellular pActivity 9.86
- CHRM3 (cholinergic receptor muscarinic 3): cellular pActivity 9.8
- CHRM4 (cholinergic receptor muscarinic 4): cellular pActivity 9.94
- CHRM5 (cholinergic receptor muscarinic 5): cellular pActivity 9.77
- GPM3: biochemical pActivity 8.81
